Organism: Dictyostelium discoideum
Source: Gene Ontology annotations
Aspect: biological process
Evidence codes: IBA biological aspect of ancestor; IMP mutant phenotype

Genes annotated directly (6):
- aurK (Aurora family protein kinase): involved in, IBA
- DDB_G0276689 (hypothetical protein): involved in, IBA
- DDB_G0286065 (hypothetical protein): involved in, IBA
- qkgA-1 (ROCO family protein kinase): acts upstream of or within, IMP PMID:21551065
- qkgA-2 (ROCO family protein kinase): acts upstream of or within, IMP PMID:21551065
- rapC (Ras GTPase): acts upstream of or within, IMP PMID:29614268

Further genes annotated to more specific terms (8):
- racE (Rho GTPase)
- DDB_G0284065 (RapGAP/RanGAP domain-containing protein)
- rac1B (Rho GTPase)
- svkA (STE20 family protein kinase)
- rac1A (Rho GTPase)
- fttB (hypothetical protein)
- rasB (Ras GTPase)
- pakA (PAKA subfamily protein kinase)

GO term: regulation of cytokinesis
Any process that modulates the frequency, rate or extent of the division of the cytoplasm of a cell and its separation into two daughter cells.
Identifier: GO:0032465
Synonyms: regulation of cell cycle cytokinesis
Parent terms: is a regulation of cell cycle process; is a regulation of cell division
Regulates: regulates cytokinesis
Child terms with annotated genes: negative regulation of cytokinesis (1); positive regulation of cytokinesis (5); regulation of mitotic cytokinesis (3)
